osteogenesis imperfecta type 7
Danio rerio, Alliance of Genome Resources disease annotations

An osteogenesis imperfecta that has material basis in mutation in the CRTAP gene on chromosome 3p22.

Identifier: DOID:0110337
Synonyms: OI2B; OI7; OI, Type VII; Osteogenesis imperfecta, perinatal lethal, autosomal recessive; osteogenesis imperfecta, type 2B; osteogenesis imperfecta, type IIB
Parent terms: is a autosomal recessive disease; is a osteogenesis imperfecta
Evidence codes: IEA electronic annotation

Associated genes (1):
- crtap (cartilage associated protein): implicated via orthology, IEA based on CRTAP (Hsa), Crtap (Mmu)
